Starvation
Rattus norvegicus, Rat Genome Database disease ontology annotations

Lengthy and continuous deprivation of food. (Stedman, 25th ed)

Identifier: DOID:9005587
Synonyms: Famine; Famines; Starvations
Parent terms: is a Malnutrition
Evidence codes: IEP expression pattern; ISO sequence orthology

Genes annotated directly (13):
- Acsl1 (acyl-CoA synthetase long-chain family member 1): IEP PMID:15811777
- Adm (adrenomedullin): IEP PMID:17335899
- Bdnf (brain-derived neurotrophic factor): IEP PMID:31609135
- Gip (gastric inhibitory polypeptide): IEP PMID:6140913
- Hp (haptoglobin): IEP PMID:19053136
- Map1lc3b (microtubule-associated protein 1 light chain 3 beta): ISO from CTD PMID:26483381
- Oxt (oxytocin/neurophysin I prepropeptide): IEP PMID:31609135
- Oxtr (oxytocin receptor): IEP PMID:31609135
- Ramp2 (receptor activity modifying protein 2): IEP PMID:17335899
- Si (sucrase-isomaltase): IEP PMID:10864000
- Sqstm1 (sequestosome 1): ISO from CTD PMID:26483381
- Tdo2 (tryptophan 2,3-dioxygenase): ISO from CTD PMID:7306070
- Ugt1a1 (UDP glucuronosyltransferase family 1 member A1): IEP PMID:9841869
